# Myoepithelial cell, Undefined, Malignant Epithelial Neoplasm

Organism: Homo sapiens
Source: CellMarker 2.0
Tissue: Undefined
Condition: Malignant Epithelial Neoplasm

Marker genes (2):
- Calponin: experiment (PMID 26630681)
- CKAP4 (cytoskeleton associated protein 4): experiment (PMID 26630681)

Cell Ontology: CL:0000185
Papers: A Comparative Study of Immunohistochemical Myoepithelial Cell Markers in Cutaneous Benign Cystic Apocrine Lesions. The American Journal of dermatopathology 2015 (PMID 26630681)
